positive regulation of viral budding via host ESCRT complex
Gallus gallus, Gene Ontology annotations

Any process that activates or increases the frequency, rate or extent of viral budding via host ESCRT complex.

Identifier: GO:1903774
Synonyms: up regulation of viral budding via host ESCRT complex; up-regulation of viral budding via host ESCRT complex; upregulation of viral budding via host ESCRT complex
Parent terms: is a regulation of viral budding via host ESCRT complex; is a positive regulation of viral life cycle
Regulates: positively regulates viral budding via host ESCRT complex
Aspect: biological process
Evidence codes: IEA electronic annotation

Genes annotated directly (2):
- VPS37B (VPS37B subunit of ESCRT-I): involved in, IEA
- VPS4A (vacuolar protein sorting 4 homolog A): involved in, IEA
